# multi-eIF complex (GO:0043614)

Organism: Mus musculus
Source: miEAA, GO Annotations indirect mature

microRNAs (22):
mmu-miR-466f-3p, mmu-miR-344e-3p, mmu-miR-410-3p, mmu-miR-344d-3p, mmu-miR-669f-3p, mmu-miR-196b-5p, mmu-miR-1187, mmu-miR-466e-5p, mmu-miR-362-3p, mmu-miR-297b-5p, mmu-miR-466o-3p, mmu-miR-329-3p, mmu-miR-297c-5p, mmu-miR-1839-5p, mmu-miR-466p-5p, mmu-miR-466m-3p, mmu-miR-467f, mmu-miR-297a-5p, mmu-miR-196a-5p, mmu-miR-466a-5p, mmu-miR-331-5p, mmu-miR-466i-3p
